Pho repressive complex - phol variant (PHORC-L)
Drosophila melanogaster, FlyBase gene groups

Identifier: FBgg0001835
Parent terms: subgroup of Polycomb group complexes (PCG-C)

Members (2):
- phol (pleiohomeotic like)
- Sfmbt (Scm-related gene containing four mbt domains)
